GO0060947 cardiac vascular smooth muscle cell differentiation
Mus musculus, miEAA, miRWalk GO mature

microRNAs (13):
- mmu-let-7b-5p
- mmu-miR-124-3p
- mmu-miR-133a-3p
- mmu-miR-149-5p
- mmu-miR-150-5p
- mmu-miR-181a-5p
- mmu-miR-1a-3p
- mmu-miR-200a-3p
- mmu-miR-223-3p
- mmu-miR-31-5p
- mmu-miR-324-3p
- mmu-miR-7b-5p
- mmu-miR-9-5p
